Organism: Danio rerio
Source: FishEnrichr library GO Biological Process 2018
Set type: genes annotated to a Gene Ontology biological process

Genes (21):
c1qbp, cirbpa, cirbpb, coa3a, dazl, dnd1, fmr1, fxr1, fxr2, imp3, lin28ab, polr2d, polr2g, pym1, rps6kb1a, rps6kb1b, rps9, upf3a, upf3b, uqcc2, usp16

Set: positive regulation of translation (GO:0045727)
